Organism: Homo sapiens
Source: Harmonizome dataset GO Molecular Function Annotations 2023
Set type: molecular function
Association: gene-molecular function associations from curated gene annotations
Measurement: association by literature curation

Genes (17):
PTPRO, PTPRF, PTPRK, PTPRT, PTPRU, PTPRR, PTPRC, PTPRB, PTPRA, PTPRZ1, PTPRN2, PTPRD, PTPRE, PTPRH, PTPRM, PTPN6, PTPRG

Gene set: transmembrane receptor protein phosphatase activity
Combining with a signal and transmitting the signal from one side of the membrane to the other to initiate a change in cell activity by catalysis of the reaction: a phosphoprotein + H2O = a protein + phosphate. (Gene Ontology, GO_0019198)
Link: http://amigo.geneontology.org/amigo/term/GO:0019198
